rRNA (adenine-N6,N6-)-dimethyltransferase activity
Candidozyma auris, Gene Ontology annotations

Catalysis of the dimethylation of two adjacent adenine residues in a rRNA, using S-adenosyl-L-methionine as a methyl donor.

Identifier: GO:0000179
Synonyms: 18S rRNA dimethylase activity; dimethyladenosine transferase activity; S-adenosylmethionine-6-N', N'-adenosyl(rRNA) dimethyltransferase activity
Parent terms: is a N-methyltransferase activity; is a rRNA (adenine) methyltransferase activity
Aspect: molecular function
Evidence codes: IEA electronic annotation

Genes annotated directly (3):
- B9J08_002508: enables, IEA
- CJI97_001416: enables, IEA
- CJI97_002053: enables, IEA
